Disease: middle lobe syndrome
Species: Mus musculus
Database: Alliance of Genome Resources disease annotations
Description: A lung disease that is defined as a recurrent or chronic collapse of the right middle lobe, right upper lobe or lingula of the lung. It is caused by endobronchial tumour, granulomatous infections, lymphadenopathy, foreign bodies, endobronchial silicotic nodules, inspissated mucus associated with cystic fibrosis or inflammation as a result of an infection.
Identifier: DOID:2810
Synonyms: Brock's syndrome; Brocks Syndrome; Brock Syndrome; middle lobe syndromes
Parent terms: is a syndrome; is a lung disease; is a Pulmonary Atelectasis
Evidence codes: IEA electronic annotation

Associated genes (1):
- Sall1 (spalt like transcription factor 1): implicated via orthology, IEA based on SALL1 (Hsa)
